Organism: Homo sapiens
Source: Harmonizome dataset Pathway Commons Protein-Protein Interactions
Set type: interacting protein
Association: protein-protein associations from low-throughput or high-throughput protein-protein interaction data
Measurement: association by data aggregation

Genes (2):
MAML3, MAML2

Gene list: CSHL1
chorionic somatomammotropin hormone-like 1. The protein encoded by this gene is a member of the somatotropin/prolactin family of hormones which play an important role in growth control. The gene, along with four other related genes, is located at the growth hormone locus on chromosome 17 where they are interspersed in the same transcriptional orientation; an arrangement which is thought to have evolved by a series of gene duplications. Although the five genes share a remarkably high degree of sequence identity, they are expressed selectively in different tissues. This particular family member is expressed in placental villi, although it was originally thought to be a pseudogene. In fact, alternative splicing suggests that the majority of the transcripts would be unable to express a secreted protein. Alternatively spliced transcript variants encoding different isoforms have been identified. [provided by RefSeq, Jul 2008] (NCBI Entrez Gene Database, 1444)
Link: http://www.ncbi.nlm.nih.gov/gene/1444
